MutSbeta complex binding (GO:0032408)
Homo sapiens, miEAA, GO Annotations indirect mature

microRNAs (125):
hsa-miR-122-5p, hsa-miR-1225-3p, hsa-miR-1233-3p, hsa-miR-1247-3p, hsa-miR-1266-5p, hsa-miR-1267, hsa-miR-1285-5p, hsa-miR-1296-5p, hsa-miR-1297, hsa-miR-1304-3p, hsa-miR-143-5p, hsa-miR-144-3p, hsa-miR-148b-5p, hsa-miR-155-5p, hsa-miR-16-1-3p, hsa-miR-1827, hsa-miR-192-5p, hsa-miR-193b-3p, hsa-miR-1976, hsa-miR-203a-3p, hsa-miR-20a-3p, hsa-miR-215-5p, hsa-miR-216a-5p, hsa-miR-24-3p, hsa-miR-2467-3p,
hsa-miR-26a-5p, hsa-miR-26b-5p, hsa-miR-2909, hsa-miR-3120-5p, hsa-miR-3135b, hsa-miR-3136-5p, hsa-miR-3160-3p, hsa-miR-34b-3p, hsa-miR-3606-3p, hsa-miR-3613-3p, hsa-miR-3614-5p, hsa-miR-3652, hsa-miR-3658, hsa-miR-3664-3p, hsa-miR-3664-5p, hsa-miR-367-5p, hsa-miR-3677-5p, hsa-miR-371b-5p, hsa-miR-373-5p, hsa-miR-374a-5p, hsa-miR-377-5p, hsa-miR-4257, hsa-miR-4266, hsa-miR-4277, hsa-miR-4279,
hsa-miR-4284, hsa-miR-4320, hsa-miR-4423-5p, hsa-miR-4430, hsa-miR-4439, hsa-miR-4453, hsa-miR-4460, hsa-miR-4465, hsa-miR-4487, hsa-miR-4512, hsa-miR-4518, hsa-miR-4538, hsa-miR-455-3p, hsa-miR-4637, hsa-miR-4639-3p, hsa-miR-4683, hsa-miR-4695-5p, hsa-miR-4711-3p, hsa-miR-4722-3p, hsa-miR-4722-5p, hsa-miR-4727-3p, hsa-miR-4762-5p, hsa-miR-4768-3p, hsa-miR-4779, hsa-miR-504-3p,
hsa-miR-510-5p, hsa-miR-512-5p, hsa-miR-513a-3p, hsa-miR-513c-3p, hsa-miR-5186, hsa-miR-544a, hsa-miR-5579-3p, hsa-miR-558, hsa-miR-5680, hsa-miR-5693, hsa-miR-5698, hsa-miR-574-5p, hsa-miR-584-3p, hsa-miR-6086, hsa-miR-616-5p, hsa-miR-6499-3p, hsa-miR-6499-5p, hsa-miR-6500-3p, hsa-miR-6501-5p, hsa-miR-6513-3p, hsa-miR-6516-5p, hsa-miR-665, hsa-miR-6727-3p, hsa-miR-6747-3p, hsa-miR-6750-3p,
hsa-miR-6781-5p, hsa-miR-6791-3p, hsa-miR-6794-3p, hsa-miR-6807-5p, hsa-miR-6808-5p, hsa-miR-6828-5p, hsa-miR-6829-3p, hsa-miR-6840-3p, hsa-miR-6867-5p, hsa-miR-6874-3p, hsa-miR-6888-3p, hsa-miR-6888-5p, hsa-miR-6893-5p, hsa-miR-6894-5p, hsa-miR-6895-5p, hsa-miR-7160-3p, hsa-miR-744-3p, hsa-miR-7856-5p, hsa-miR-8062, hsa-miR-888-5p, hsa-miR-892a, hsa-miR-935, hsa-miR-940, hsa-miR-943, hsa-miR-99a-5p
